fibromyalgia
Mus musculus, Alliance of Genome Resources disease annotations

A syndrome that is is characterized by chronic widespread musculoskeletal pain, fatigue, sleep disturbances, cognitive dysfunction and depression.

Identifier: DOID:631
Synonyms: Diffuse Myofascial Pain Syndrome; fibromyalgia-fibromyositis syndrome; Fibromyalgias; Fibrositis; Muscular Rheumatism; Primary Fibromyalgia
Parent terms: is a muscular disease; is a rheumatic disease; is a syndrome; is a myositis
Child terms with annotated genes: panniculitis (27)
Evidence codes: IEA electronic annotation

Associated genes (5):
- Cat (catalase): marker via orthology, IEA based on CAT (Hsa)
- Ccl12 (C-C motif chemokine ligand 12): marker via orthology, IEA based on CCL2 (Hsa)
- Ccl2 (C-C motif chemokine ligand 2): marker via orthology, IEA based on CCL2 (Hsa)
- Comt (catechol-O-methyltransferase): implicated via orthology, IEA based on COMT (Hsa)
- Il1rn (interleukin 1 receptor antagonist): marker via orthology, IEA based on IL1RN (Hsa)

Further genes annotated to more specific terms (27):
H2-M2, H2-L, H2-T23, H2-M10.2, Otulin, Cfb, H2-M10.4, H2-Q7, H2-Q2, Vdr, H2-K1, C3, Lta, H2-M3, Havcr2, H2-Q6, H2-M10.1, Gstm1, Gstm2, H2-Q4, H2-Q10, Tnf, Gstm6, Gstm3, H2-Q1,
H2-Q8, H2-D1
